Phenotype: resistance to chemicals: increased (hydrogen peroxide)
Species: Candida albicans SC5314
Database: Candida Genome Database phenotype annotations
Parent terms: is a resistance to chemicals: increased

Genes whose perturbation gives this phenotype (3):
- HNV1: null, homozygous diploid, classical genetics PMID:40484102
- HXK1 (hexokinase 1): null, homozygous diploid, classical genetics PMID:40996045
- PEX8 (Pex8p): null, homozygous diploid, classical genetics PMID:41874383
